# Airway Remodeling

Organism: Mus musculus
Source: Rat Genome Database disease ontology annotations
Evidence codes: IDA direct assay; ISO sequence orthology

The structural changes in the number, mass, size and/or composition of the airway tissues.

Genes annotated directly (3):
- Ccn4 (cellular communication network factor 4): treatment, ISO PMID:23845395
- Foxp3 (forkhead box P3): treatment, IDA PMID:27633092
- Il17a (interleukin 17A): ISO from CTD PMID:40345267

Identifier: DOID:9004656
Synonyms: Airway Remodelings; Airway Remodelling; Airway Remodellings; Airway Wall Remodelling; Airway Wall Remodellings; Asthmatic Airway Remodeling
Parent terms: is a Anatomical Pathological Conditions
